neisseria
Homo sapiens, Harmonizome dataset GeneRIF Biological Term Annotations

Set type: biological term
Association: gene-biological term associations from literature-supported statements describing functions of genes
Measurement: association by literature curation

Genes (41):
BAK1, BAX, BCL2A1, BCL2L11, BIRC2, BMF, C3, C4B, C4BPA, C6, CA2, CAMP, CD14, CD46, CDC42, CEACAM1, CEACAM6, CFH, CFP, EGFR, IL10, INS, ITGB2, LAMP1, LAMP2,
LBP, LGALS3, MAPK14, NFKB1, PPARG, PSEN1, PTGS2, RHOA, SRC, TF, TLR1, TLR2, TLR4, TNF, VAV2, VTN
